Organism: Mus musculus
Source: MouseCyc, ConsensusPathDB

Genes (89):
mt-Nd5 Cox6c Sdha Uqcrc2 Sdhd Cox7c Ndufa1 Cox4i2 Ndufv1 Cox7b Ndufa3 Ndufb10 Ndufb2 Ndufa8 Ndufs1 Ndufa5 Sdhb Ndufaf1 Ndufs7 Sdhc Uqcrb Ndufv3 Cox6b1 Uqcr11 Ndufb4
Cyc1 mt-Nd6 mt-Nd4 Ndufaf4 Ndufb9 Ndufs8 Ndufb1 Ndufs3 Ndufs4 mt-Co2 Ndufab1 Ndufv2 Cox4i1 Cox6b2 Ndufb3 Uqcrh Ndufa7 Ndufa2 mt-Cytb Cox8a Ndufs5 Ndufc2 Cox8b Cox8c Cox7a2l
Cox5b Ndufb5 Uqcrfs1 Ndufa10 Ndufs2 Ndufa9 mt-Nd2 Coxfa4 mt-Co1 Cox6a2 Ndufb11 Ndufb6 Uqcrc1 Ndufa12 ENSMUSG00000107235 ENSMUSG00000111727 Ndufa13 Cox5a Cox7a1 Ndufaf2 Uqcr10 Cox7a2 Coxfa4l2 Cox7b2 Ndufb8
Ndufb7 Ndufa11 mt-Nd4l Ndufaf3 ENSMUSG00000083380 Ndufb11b mt-Co3 Cox6a1 Uqcrq Ndufa6 Ndufc1 mt-Nd3 mt-Nd1 Ndufs6

Pathway: aerobic respiration -- electron donor II
